GSK2646264
Homo sapiens, DGIdb

Targets (8):
- AURKA (aurora kinase A): inhibitor; GuideToPharmacology
- AURKB (aurora kinase B): inhibitor; GuideToPharmacology
- GSK3B (glycogen synthase kinase 3 beta): inhibitor; GuideToPharmacology
- JAK2 (Janus kinase 2): inhibitor; GuideToPharmacology
- KDR (kinase insert domain receptor): inhibitor; GuideToPharmacology
- LCK (LCK proto-oncogene, Src family tyrosine kinase): inhibitor; GuideToPharmacology
- LRRK2 (leucine rich repeat kinase 2): inhibitor; GuideToPharmacology
- SYK (spleen associated tyrosine kinase): inhibitor; GuideToPharmacology, TTD
